# filopodium membrane

Organism: Rattus norvegicus
Source: Gene Ontology annotations
Aspect: cellular component
Evidence codes: IDA direct assay; IEA electronic annotation; ISO sequence orthology; ISS sequence or structural similarity

The portion of the plasma membrane surrounding a filopodium.

Genes annotated directly (6):
- Akap5 (A-kinase anchoring protein 5): located in, IDA PMID:12177200
- Cnp (2',3'-cyclic nucleotide 3' phosphodiesterase): is active in, IDA PMID:7884818
- Vasp (vasodilator-stimulated phosphoprotein): located in, IEA
- Myo10 (myosin X): located in, IEA
- Pdpn (podoplanin): located in, ISS; IEA; ISO
- Msn (moesin): located in, IDA PMID:10945828

Genes annotated directly: located in, IEA; ISO (9):
Antxr1 Gap43 Palm Itgb3 Ttyh1 Syne2 Dmd Arf6 Itgav

Genes annotated directly: located in, ISO (5):
Fzd9, Itga3, Ninj1, Tbc1d10c, Utrn

Identifier: GO:0031527
Parent terms: is a cell projection membrane; part of filopodium
